Gene set: protein-glutamine gamma-glutamyltransferase activity
Species: Homo sapiens
Database: Harmonizome dataset GO Molecular Function Annotations 2015
Description: Catalysis of the reaction: protein glutamine + alkylamine = protein N5-alkylglutamine + NH3. This reaction is the formation of the N6-(L-isoglutamyl)-L-lysine isopeptide, resulting in cross-linking polypeptide chains; the gamma-carboxamide groups of peptidyl-glutamine residues act as acyl donors, and the 6-amino-groups of peptidyl-lysine residues act as acceptors, to give intra- and intermolecular N6-(5-glutamyl)lysine cross-links. (Gene Ontology, GO_0003810)
Link: http://amigo.geneontology.org/amigo/term/GO:0003810
Set type: molecular function

Genes (9):
TGM5, TGM7, TGM6, F13A1, TGM2, TGM4, EPB42, TGM1, TGM3
